Organism: Danio rerio
Source: Gene Ontology annotations
Aspect: molecular function
Evidence codes: IBA biological aspect of ancestor; IEA electronic annotation; ISS sequence or structural similarity

Genes annotated directly (4):
- echs1 (enoyl-CoA hydratase, short chain 1): enables, IEA
- eci1: enables, IEA; IBA
- eci2: enables, IEA
- ehhadh (enoyl-CoA hydratase and 3-hydroxyacyl CoA dehydrogenase): enables, IEA; ISS

GO term: delta(3)-delta(2)-enoyl-CoA isomerase activity
Catalysis of the reactions: a (3Z)-enoyl-CoA = a 4-saturated (2E)-enoyl-CoA or a (3E)-enoyl-CoA = a 4-saturated (2E)-enoyl-CoA.
Identifier: GO:0004165
Synonyms: delta3-cis-delta2-trans-enoyl-CoA isomerase; delta3-delta2 enoyl-CoA isomerase activity
Parent terms: is a intramolecular oxidoreductase activity, transposing C=C bonds
